Hepatitis C virus genotype 4 NS3 protease/helicase
Homo sapiens, Enrichr library Virus-Host PPI P-HIPSTer 2020

Set type: human proteins that interact, or are predicted to interact, with a virus or viral protein
Resource: http://phipster.org/

Genes (43):
- TRIB3 (tribbles pseudokinase 3)
- VCP (valosin containing protein)
- BAG3 (BAG cochaperone 3)
- SRC (SRC proto-oncogene, non-receptor tyrosine kinase)
- STAT1 (signal transducer and activator of transcription 1)
- SUMO2 (small ubiquitin like modifier 2)
- YWHAG (tyrosine 3-monooxygenase/tryptophan 5-monooxygenase activation protein gamma)
- RBL1 (RB transcriptional corepressor like 1)
- SFN (stratifin)
- VARS1 (valyl-tRNA synthetase 1)
- PAICS (phosphoribosylaminoimidazole carboxylase and phosphoribosylaminoimidazolesuccinocarboxamide synthase)
- GSK3B (glycogen synthase kinase 3 beta)
- FN1 (fibronectin 1)
- ATM (ATM serine/threonine kinase)
- CSNK2A1 (casein kinase 2 alpha 1)
- YWHAQ (tyrosine 3-monooxygenase/tryptophan 5-monooxygenase activation protein theta)
- APP (amyloid beta precursor protein)
- DHX9 (DExH-box helicase 9)
- TERF2 (telomeric repeat binding factor 2)
- VHL (von Hippel-Lindau tumor suppressor)
- YWHAH (tyrosine 3-monooxygenase/tryptophan 5-monooxygenase activation protein eta)
- EP300 (EP300 lysine acetyltransferase)
- TERF1 (telomeric repeat binding factor 1)
- YWHAE (tyrosine 3-monooxygenase/tryptophan 5-monooxygenase activation protein epsilon)
- NPM1 (nucleophosmin 1)
- BRCA1 (BRCA1 DNA repair associated)
- YWHAB (tyrosine 3-monooxygenase/tryptophan 5-monooxygenase activation protein beta)
- GRB2 (growth factor receptor bound protein 2)
- TARS1 (threonyl-tRNA synthetase 1)
- STAT3 (signal transducer and activator of transcription 3)
- CDK2 (cyclin dependent kinase 2)
- DDX3X (DEAD-box helicase 3 X-linked)
- ITGA4 (integrin subunit alpha 4)
- YWHAZ (tyrosine 3-monooxygenase/tryptophan 5-monooxygenase activation protein zeta)
- DNAJC14 (DnaJ heat shock protein family (Hsp40) member C14)
- F2 (coagulation factor II, thrombin)
- ELAVL1 (ELAV like RNA binding protein 1)
- HSPA4 (heat shock protein family A (Hsp70) member 4)
- CD8A (CD8 subunit alpha)
- RBL2 (RB transcriptional corepressor like 2)
- RB1 (RB transcriptional corepressor 1)
- SQSTM1 (sequestosome 1)
- LILRB1 (leukocyte immunoglobulin like receptor B1)
